Gene set: rocker bottom foot
Species: Homo sapiens
Database: Harmonizome dataset HPO Gene-Disease Associations
Description: The presence of both a prominent heel and a convex contour of the sole. (Human Phenotype Ontology, HP_0001838)
Link: http://compbio.charite.de/hpoweb/showterm?id=HP:0001838
Set type: phenotype
Association: gene-phenotype associations by mapping disease genes to disease phenotypes
Measurement: association by data aggregation

Genes (50):
ANOS1 ARID1B CCDC8 CHD7 CHRNG CUL7 DOK7 DUSP6 EMG1 ERCC1 ERCC2 ERCC6 FAM111A FEZF1 FGF17 FGF8 FGFR1 FGFR2 FLNA FLRT3 HESX1 HOXD10 HS6ST1 IL17RD KISS1R
LMNA MYBPC1 MYH3 NSMF OBSL1 PEX1 PHGDH POR PROK2 PROKR2 RAPSN SEMA3A SETBP1 SLC2A10 SOX10 SPRY4 TACR3 TNNI2 TNNT3 TPM2 VIPAS39 VPS33B WDR11 WRN ZMPSTE24
